Compound: proparacaine
Species: Homo sapiens
Database: DSigDB
Evidence: ChEMBL activity

Targets (1):
- CYP1A2 (cytochrome P450 family 1 subfamily A member 2): AC50 5011.87 nM
